Organism: Homo sapiens
Source: Harmonizome dataset GO Biological Process Annotations 2025
Set type: biological process
Association: gene-biological process associations from curated gene annotations
Measurement: association by literature curation

Genes (69):
- AFAP1 (actin filament associated protein 1)
- ANK2 (ankyrin 2)
- ANXA1 (annexin A1)
- ASPH (aspartate beta-hydroxylase)
- CAMK2D (calcium/calmodulin dependent protein kinase II delta)
- CASQ2 (calsequestrin 2)
- CCKAR (cholecystokinin A receptor)
- CCNK (cyclin K)
- CDC42SE2 (CDC42 small effector 2)
- CDK13 (cyclin dependent kinase 13)
- CLXN (calaxin)
- CRIPTO3 (cripto, EGF-CFC family member 3)
- CRK (CRK proto-oncogene, adaptor protein)
- CXADR (CXADR cell adhesion molecule)
- DBNDD1 (dysbindin domain containing 1)
- DBNDD2 (dysbindin domain containing 2)
- DTNBP1 (dystrobrevin binding protein 1)
- GJA5 (gap junction protein alpha 5)
- GLRX2 (glutaredoxin 2)
- GNAS (GNAS complex locus)
- GRK1 (G protein-coupled receptor kinase 1)
- GRK4 (G protein-coupled receptor kinase 4)
- GRK5 (G protein-coupled receptor kinase 5)
- GRK6 (G protein-coupled receptor kinase 6)
- GRK7 (G protein-coupled receptor kinase 7)
- GUCA1ANB-GUCA1A (GUCA1ANB-GUCA1A readthrough)
- GUCA1B (guanylate cyclase activator 1B)
- GUCA1C (guanylate cyclase activator 1C)
- HCN1 (hyperpolarization activated cyclic nucleotide gated potassium channel 1)
- HCN3 (hyperpolarization activated cyclic nucleotide gated potassium channel 3)
- HCN4 (hyperpolarization activated cyclic nucleotide gated potassium channel 4)
- HPCA (hippocalcin)
- HPCAL1 (hippocalcin like 1)
- HPCAL4 (hippocalcin like 4)
- IGFBP7 (insulin like growth factor binding protein 7)
- IGFBPL1 (insulin like growth factor binding protein like 1)
- KAZALD1 (Kazal type serine peptidase inhibitor domain 1)
- KCNIP1 (potassium voltage-gated channel interacting protein 1)
- KCNIP2 (potassium voltage-gated channel interacting protein 2)
- KCNIP3 (potassium voltage-gated channel interacting protein 3)
- KCNIP4 (potassium voltage-gated channel interacting protein 4)
- MGLL (monoglyceride lipase)
- MTCH1 (mitochondrial carrier 1)
- NCALD (neurocalcin delta)
- NCLN (nicalin)
- NCOA5 (nuclear receptor coactivator 5)
- NCS1 (neuronal calcium sensor 1)
- NUP62 (nucleoporin 62)
- PPP6R1 (protein phosphatase 6 regulatory subunit 1)
- PPP6R2 (protein phosphatase 6 regulatory subunit 2)
- PPP6R3 (protein phosphatase 6 regulatory subunit 3)
- PTPN1 (protein tyrosine phosphatase non-receptor type 1)
- RCVRN (recoverin)
- RYR2 (ryanodine receptor 2)
- SCG5 (secretogranin V)
- SCO2 (synthesis of cytochrome C oxidase 2)
- SLC8A1 (solute carrier family 8 member A1)
- SOCS2 (suppressor of cytokine signaling 2)
- SRI (sorcin)
- STRN (striatin)
- STRN4 (striatin 4)
- TBX18 (T-box transcription factor 18)
- TRDN (triadin)
- TSPYL2 (TSPY like 2)
- UGCG (UDP-glucose ceramide glucosyltransferase)
- VEPH1 (ventricular zone expressed PH domain containing 1)
- VSNL1 (visinin like 1)
- YWHAG (tyrosine 3-monooxygenase/tryptophan 5-monooxygenase activation protein gamma)
- ZMYND11 (zinc finger MYND-type containing 11)

Gene set: regulation of cell communication
Any process that modulates the frequency, rate or extent of cell communication. Cell communication is the process that mediates interactions between a cell and its surroundings. Encompasses interactions such as signaling or attachment between one cell and another cell, between a cell and an extracellular matrix, or between a cell and any other aspect of its environment. (Gene Ontology, GO_0010646)
Link: http://amigo.geneontology.org/amigo/term/GO:0010646
